CROT
Homo sapiens, miEAA, miRTarBase mature

microRNAs (8):
hsa-miR-106b-5p, hsa-miR-17-5p, hsa-miR-20a-5p, hsa-miR-20b-5p, hsa-miR-221-3p, hsa-miR-33a-5p, hsa-miR-519d-3p, hsa-miR-93-5p
